Organism: Homo sapiens
Source: Enrichr library WikiPathway 2023 Human
Set type: genes taking part in a curated pathway
Resource: https://www.wikipathways.org/

Genes (9):
FMR1 TUBGCP6 NIPA1 CYFIP1 TUBGCP4 TUBGCP5 TUBGCP3 NIPA2 TUBGCP2

Set: 15Q11 2 Copy Number Variation Syndrome WP4940
